Disease: Usher syndrome type 2D
Species: Rattus norvegicus
Database: Rat Genome Database disease ontology annotations
Description: An Usher syndrome type 2 that has material basis in by homozygous or compound heterozygous mutation in the WHRN gene on chromosome 9q32.
Identifier: DOID:0110840
Synonyms: USH2D; Usher syndrome, type IID; WHRN-RELATED DISORDERS
Parent terms: is a Usher syndrome type 2
Evidence codes: ISO sequence orthology; ISS sequence or structural similarity

Genes annotated directly (2):
- Whrn (whirlin): ISO from OMIM; ISO from ClinVar PMID:12833159; ISS from MouseDO
- Ush2a (usherin): ISO from ClinVar PMID:10729113
